H3K36me3 megakaryocyte mm9 (part 2 of 2)
Mus musculus, Enrichr library ENCODE Histone Modifications 2015

Set type: genes marked by a histone modification in a cell type, from ChIP-seq
Resource: http://genome.ucsc.edu/ENCODE/downloads.html

Genes, continued:
Vdac1, Mir1933, Hcfc1r1, Or2y1e, Phpt1, Zfp692, Cfdp1, Aoc2, Gm7854, Atg12, Rbm4b, Acap3, 1810024B03Rik, Hdgfl2, Btg2, Zfp715, Snx1, Plekho1, Neurl4, Ubox5, Uqcrc1, Itgb1bp2, Csf2rb, Mir3069, Mtx1,
Pcyox1l, Usf1, Gart, Ccs, Psmd14, Rptoros, Isy1, Psmd8, Sumo3, Nucks1, Rin1, Rpl35, Dctpp1, Tti1, Rbm18, Pigyl, Elmo3, Elovl1, Scyl3, 6430706D22Rik, 4933427D14Rik, Nkiras2, Gucy1b1, Bcl7b, Akip1,
Eno2, Ptpn6, Mir101a, Gimap6, Gm614, Tspan31, Snord66, Reep4, Pgbd1, Higd1b, Mir3112, Vdac2, Aste1, Shfl, Agpat3, Daam1, Mta3, Scaf11, Dynlt4, Mir1839, Gramd1a, Ttf2, Chml, Iqcg, Fam111a,
Slc25a34, Ggcx, Irak4, Zfp758, Ercc8, Sidt2, Sytl1, Emc3, Thg1l, Arfgap2, Nipal3, Scarna6, Dnase1l1, Mtr, BC003331, E130317F20Rik, Vkorc1, Snora62, Ifngr1, Snap29, Hsbp1l1, Dhcr7, Foxred2, 4833420G17Rik, Rnft1,
Mir709, Armc9, Baz1a, Cers2, E330033B04Rik, Nfkb2, Ppcs, Mir3077, Acap1, Mcl1, Lzts1, Plekhj1, Ctnnbl1, Asprv1, Ddx17, Mpv17l2, Cd276, Dnaaf9, Nlrc3, Zbtb47, Sec61g, Nsd1, Slbp, Gm11201, Tbcc,
Foxo3, Acsl5, Psmd1, Rfxank, H2-T22, Myo19, D17H6S53E, Uevld, Gan, Vps26c, 1600012H06Rik, 1700030K09Rik, Sgms1, Chfr, Opa1, Tubb2b, Isyna1, Atp5mc1, Zfp597, Ubb, Bdp1, Tmem181a, Ppia, Asrgl1, Tdp1,
Setd3, Gm6034, Qdpr, Nip7, Chd8, Cd59b, Mir340, Spaca4, Ndufb10, Mphosph10, Ap2m1, Abhd11os, Hacd2, 4930502E09Rik, Gm2848, Zfp36l1, Fuz, Pheta2, Cd274, Letmd1, Dok3, Scarf1, Ap3m2, Aco2, Haus2,
Rabep2, Znrd2, Fkbp1b, Atr, Slc22a20, Kpna2, Lsm14a, AI846148, Abcc4, Cimip2b, Fam3c, Bckdk, Gys1, Eno1, Fdft1, Capn11, Ttc33, Pcnx3, E130308A19Rik, Tbc1d8, H4c18, Pabpc4, Usp33, Ttc21a, Lenep,
Agfg2, Gbf1, Psmg2, Sema4b, Vps72, Elof1, Ptpa, Lamtor1, Nrde2, Tgfb1, Lyset, Prmt7, Mir21a, Pf4, Lmna, Golph3l, AI450353, Med4, Bud13, Zfp689, Ap1s1, Ndufaf3, Mcat, Zfp932, Tep1,
Syne3, Klc1, Kif4, Skic2, Orai2, Lcorl, AA986860, Timm44, Uba5, Timm8a2, Nubp1, Mpv17, Itpripl2, Gm19395, Abca7, Parvb, Vps39, Slc30a9, Tbxa2r, Abcc5, Pibf1, Olr1, Hacl2, Anks1, Amt,
Neu1, Ppp3cb, Dhps, Mtbp, Aurkaip1, Cdca8, Snora23, Gm16523, Scarna13, Sos1, Gfm2, Tnf, Trappc5, Zfp945, Chd1, Higd2a, Slc4a2, Mir302a, Lztr1, Mir30d, Ddx11, Birc2, Adcy5, Rab35, Ascc1,
Fam229b, Snora75, Mms22l, Ggnbp1, Rpl29, Pbdc1, Gm20604, Aptx, Spg7, Spef1l, Acaca, Cilp2, Cklf, Tomm6, Gla, Zfp873, Ndufaf7, Fzd8, D730005E14Rik, Msh5, Vps25, Exoc3, Zbtb42, Slc25a44, Romo1,
1700001K23Rik, Spcs1, Slc3a2, Sae1, Bbs1, Gypa, Slc25a29, Mmp19, Tmod4, Preb, Col18a1, Cables2, Usb1, Armcx6, Ttc7b, AU040320, 4930577N17Rik, Snord83b, Acox1, Poc1a, Mir763, Itprid2, Tm6sf2, Edem1, Pgam1,
Zfp655, Ldlrad1, Atf6, Vamp2, Mtmr14, Cd9, Urm1, Mppe1, Bin3, Hsd3b7, Lysmd3, Pold4, Prrg2, Crtc2, Prrc2c, Gm16861, Urod, Wdsub1, Ufc1, Pias3, Rell2, Vars1, Irf9, Pcif1, Elp2,
Gars1, Nif3l1, Wfikkn1, AU040972, Rinl, Mcee, Dnajb7, Mir497, D130043K22Rik, Surf6, Mir30e, Psenen, Prc1, Blvrb, Pglyrp1, Hnrnpul1, AI506816, Mmp14, Adck5, Isg20l2, Ppm1m, Rab3gap1, Anapc4, G6B, Klrb1f,
Cipc, Psmd3, Supt5, Zfp719, Sfxn3, Smim5, Chuk, Zfp738, Tmem181c-ps, Cyb5r1, Parg, Mknk1, Morrbid, Zfp526, Entpd7, Atp5if1, Izumo4, Rplp0, 1700001K19Rik, Irf3, Copb2, Secisbp2, Dnmt3aos, Ccer2, Gm12503,
Depdc1b, Pcp2, Vmn2r29, Cers1, Ensa, Gm1943, Klhl25, Rpl18, Pram1, Qtgal, Tnfsf9, Usp38, Gp5, Tfip11, Dus1l, Slc25a24, Rbm48, Mir3076, Prmt5, Mtif2, Rplp2-ps1, Sqle, Cpsf4, Snord68, Glud1,
Msrb2, Ipo8, Ltb4r2, Myef2l, Apoe, C130036L24Rik, Dolpp1, Prkcq, Mss51, Pick1, Sort1, Exoc8, Tesmin, Ttc27, Ociad1, Ddah2, Zfp606, Tnfrsf4, Wdr1, Dedd2, Rit1, Get4, Arhgap45, Ppig, Ovca2,
Surf2, Gm4285, Hyou1, Eola1, Zbed6, 6430550D23Rik, 9930014A18Rik, Tm7sf2, Uba52, Pnma1, Ppm1f, Tmem161a, Snora74a, Ccdc74a, Kcnk7, H2-T24, Acbd6, Etnk1, Slc46a3, Noxo1, Impdh2, Clec1a, Il10rb, Trappc2l, Smim20,
Slc30a1, Cldn15, Atxn7, Cntd1, Prrc2a, Zdhhc4, Mtg2, Yipf2, Erfe, A930041C12Rik, Ifi35, Btg1, Mir5114, Ppifos, D330050G23Rik, Snora5c, 1700064J06Rik, St6galnac4, Gm12191, Zc3h10, Pabpn1l, Rom1, Zfp707, Pak6, Stmp1,
Papola, Prodh, Snora28, Arhgef2, Galk1, Abcc1, Pex39, Ccdc28b, Tent5a, Arap1, Nlgn2, Stkld1, Mir704, Nupr1, Zfp708, ORF61, Psors1c2, Ptpn7, Ddit4, Cdca3, Orai3, Ubl7, Atp6v1g2, Mier1, Mir3064,
BC051226, Ap2b1, Vps4a, Zfp595, C920021L13Rik, Gmeb1, Cyp26a1, Mir3091, Socs2, Smox, Hdac4, Snora78, Ppil1, Anapc7, Ctnnal1, Snora52, Smim3, Mcmbp, Gem, Zbtb2, Gm10390, Rpl19, Rasl11a, Mtx3, Aanat,
Phrf1, Mcm6, Fbxl4, Cs, Exoc7, Ugp2, Ppp4r2, 2010106C02Rik, Zfp617, Vav1, Mir466i, R3hdm2, Mydgf, Cib1, Cfap141, Cfap97, Bltp3a, Rasgrp2, 1110038B12Rik, Snora34, Ppan, Mtmr10, Pip5k1a, Vps33b, Ankrd13d,
Ptov1, Slc50a1, 1700067K01Rik, Chst12, Rusc1, Decr2, Nrbf2, Gm15880, Cops7b, Slain1os, Bst2, Pkm, Poc1b, Gm15612, Usp48, Alkbh3os1, Cyp2b10, Prkar2b, Pabir1, BC048609, Ubap2, Snora61, Birc3, Sash3, Armc7,
9230116N13Rik, Skic3, Glce, Snord53, Niban3, Exoc4, Armcx2, Csf2rb2, Mark2, Chaserr, Iars1, Spin1, Haus8, Ercc4, Reep5, Sdhaf4, Fdxacb1, Slc6a4, Rbm17, Sir2l1, Clic3, Snora65, Bcl2l10, Zfp810, 5031434O11Rik,
Orai1, 9330151L19Rik, Cyrib, Psma3, Sec16a, Gm13315, Tufm, Mir103-1, Ccar1, Ppat, Plcb4, Mir3474, Spmip11, Misp, Ftsj1, Stambp, Tet3, Ly6g6f, Cul4a, Zkscan4, Tsc22d1, Oxa1l, Ucn, Ninj1, Nmnat1,
Cerk, Aasdhppt, Ralgps2, Zfc3h1, Psmc4, Astl, Zfp691, Ndufa12, Ftl1, Vcpip1, Zfp775, Sass6, Slc23a1, Mtif3, Tubb4b, Mir3473a, Cd320, Sh3bgrl2, Rpl24, Prdm10, Ndufa11, Snord4a, Qtman, Snora68, Adsl,
Tbcb, Elk1, Snora2b, Timm10, Mepce, Kbtbd7, Nr2c2, Psmb1, Txlna, Dnajb14, Zfp524, Angptl1, Arfgap1, Zfp583, Ywhaz, Snrpd1, Iah1, Pdzd2, Mir1892, Hyal2, Tm2d3, Tex261, Prrc1, Nek11, Agpat5,
Crtam, Nyx, Btbd2, Ppp1cc, Cracd, Gm11944, Meaf6, Fam114a2, Mars1, Timm22, Mir195a, Hoxa2, C330013E15Rik, Fos, Parp6, Adi1, Abce1, 1700101I11Rik, Ube3c, Poglut2, Mir223, Mib2, Smarcd2, Zranb2, Phf19,
Atp6v0c-ps2, Hdac10, Klc4, Mia, Pmch, Baz2a, Anapc5, Snord73a, Cstf1, Tmem253, Zfp593os, Gm16617, Tmem94, Nt5dc2, D930028M14Rik, Nubp2, Wdr20rt, Celsr2, Depdc5, Abcb6, Tbc1d10b, Clta, Fem1c, Btd, Zdhhc8,
Dtx3l, Usp30, Csnk1g2, Mir150, Eme1, Fkbp1a, Elmo2, Bex6, Cops7a, Pop4, Slx4, Rpl38, 1700007J10Rik, Tex2, Atg2a, Mir222, H2al1m, Sdhaf2, Atp5mc3, Hsd17b8, Wwp2, Clptm1l, Tiam1, Tstd1, Rpl36,
Gm12522, Med1, Ppib, Klhl5, Cul7, Smim1, Timm13, Eml3, Tom1l1, 5830454E08Rik, Patl1, Cyb5rl, Mir5121, Trappc10, Snx6, Atg3, Ghrl, Ncoa4, Brms1l, Tsr3, Rpl12, 3000002C10Rik, Acadsb, Rab33b, Abca2,
Cdc40, Mbd3, Actr2, Mir702, Sod1, Hdac1, Irs3, Tsn, Atg4a, H2-T11-ps, 4931403G20Rik, Psmb3, Kctd3, Wdr4, Pde5a, Trappc4, Tmem132a, Cdc27, Atxn7l3b, Cdc34, Tnni3, Zfp954, Nipa2, Zrsr2-ps1, Smg6,
Mirlet7f-1, Uba7, Ccar2, Elac2, Dll3, Il12a, Gpr84, Yipf6, Pds5a, Tmub2, Pitpnm2, Nudt12, Snx5, Xrra1, Snord12, Gga2, Commd9, Fem1a, Rbm15, Klf9, Mir5128, Rbm33, Med7, Atf4, Trmo,
Gm16576, Gas5, Setd6, Acot13, Cracr2b, Tbl3, Avil, Armcx1, Mtf1, 1700086O06Rik, Rbm28, Rhobtb1, Zfp653, Slc25a45, Micu1, Thap11, Ttc5, 1110038F14Rik, Ppp1r3d, Slc7a6os, Atic, Tefm, Cyb561d1, Vps28, Ganc,
Copb1, Ppp1r7, Madd, D030047H15Rik, Dido1, Psd4, Slc16a3, Eri2, Gm17769, Pak4, Ubc, Fam227a, Atg4d, 6230400D17Rik, Csnk1a1, Mta2, 4732471J01Rik, Sap130, Mbd1, Bacc1, Gp1bb, Atp23, Pou5f2, Fbxo4, Hdac3,
Socs1, Cops3, Surf4, Btbd8, Qars1, Osbpl2, Aprt, Msmo1, Cpsf2, Spata46, Ammecr1l, Cdk2ap2, Emp3, Dele1, Lrrtm2, Snord33, Mir350, Haus1, Atxn2, Elp3, Fignl1, Tent5c, Adck2, Mllt1, Ippk,
Irak3, Trnt1, Fyn, Mir23b, Yipf4, Atp5mc2, Mir5134, Ube2s, Psma4, Fau, Aen, Paf1, Nek9, Zfp639, Ppp1ca, Gm8615, Cflar, Cnot10, Ccnb2, Psmb4, Ftsj3, Pou2f2, Snap47, Itpr2, Pan2,
Mir3094, Nemf, Emc8, Uba2, Ly6g6e, Mtarc1, Mir126a, Trmt6, Phf14, Diaph1, Kcnj14, Lats1, Cnnm4, E230016M11Rik, Csnk1g1, 2010320M18Rik, Hs6st1, Bdkrb1, 4930579G18Rik, Acaa1a, Asnsd1, Lgals4, St3gal4, Mc1r, Psmg1,
Prorp, H1f6, Echdc1, Rpl21, Mark4, Surf1, Gm5111, Smg1, Gm6402, Lypla2, Vps53, Iars2, Scyl2, Sarnp, 1700120C14Rik, Tkt, Aldh16a1, Cd68, Nhlrc3, Atp8b1, Nscme3l, Mir1955, Itch, Impact, Slc66a1,
Sfxn4, Mrpl58, Tex54, Drc4, Zfp934, Nlrc5, Atf5, Kntc1, Acad11, Ubr7, Kctd2, Tcta, Zfr, Gng13, Rpl15, Emc9, Acrbp, Zfp952, Gm16998, Cd7, Gm10416, Abca3, Sap30l, Zcchc10, Ppp4r1,
Foxn3, Timm50, Tbl2, Rps7, Zfp930, Egfl8, Mfap3, Gimap9, Il17c, Msl1, Zfp599, A230056J06Rik, Arhgdia, Dcaf12, Arhgef25, Zfp764, Micu2, Lifr, Hsd11b2, Gm11110, Gm9079, 4933406D12Rik, Ppip5k1, Vps16, Mustn1,
Mast3, Snx9, Zfp706, Ap2a2, Parp2, Mir503hg, Nudt18, Tsacc, Thumpd2, Hba-a1, Wrnip1, Creg1, Plekha2, Nudcd2, Gadd45g, Gng11, Pitpnm1, NAT6, Sh3glb1, Gm12238, Tas1r3, Ca5a, Nek2, Msh4, C330018D20Rik,
Tug1, Slc5a6, Ache, Pcid2, Gamt, Arfgap3, Pcnx4, Commd4, Pclaf, Gm16677, Zfp654, Rab3gap2, Mir221, Cyp27b1, Snhg9, Pigbos1, Usf2, Usp19, Smim7, Gm14057, Fbxw9, Snord37, Pcgf1, Zfp940, Eogt,
Gtpbp6, Prkag2os1, Arhgef18, Mylip, Usp39, Mcm4, 2310011J03Rik, AI480653, Prmt1, Atp6v0a2, Cyp20a1, Arl6ip4, Mdm4, Shld2, Sgms1os1, Cnot7, Ik, Fbxw8, Plekhg2, Gm20337, Syngr2, Thumpd1, Mir3103, Abcf3, Snora44,
Zglp1, Lmo2, Inafm1, Lamtor5, Acad12, Capza1, Mettl26, Mir16-1, Mir22hg, 1700120K04Rik, Kiss1r, Cops6, Pira6, Dus3l, Tbk1, Aco1, Hemk2, Prkdc, Fam98c, Taf6l, Actl7a, Itm2b, Endog, Synrg, Omp,
Sars2, 1700025N23Rik, 1810010H24Rik, Bcl2l12, Slc5a3, Hp1bp3, Anks3, Aopep, Nkpd1, Cage1, Psmc6, Neil1, 4933422A05Rik, Tmem181b-ps, Idi1, Mien1, Ipmk, Dnlz, Ipo9, Dynlt2b, Scyl1, Psmb7, 4930513N10Rik, Pla2g10os, Uqcc5,
Nfyb, Ap2s1, Zfp280b, Dcun1d5, Zdhhc6, Fnbp1, Cmtr1, C2cd2l, Lrp10, Acsf3, Creb3, Irak1, Mtmr11, Btk, Psma5, Rwdd2a, Ankrd33b, Snd1, Ier3ip1, Mill2, Nit1, AU022252, Psmc1, Tbcd, Tmem41a,
Ap3d1, Igflr1, Arl16, Zfp944, Psph, Uxs1, Mir93, Rpl27, Srd5a3, Haus4, Nutf2, Pabpc1, Yipf5, Supt4b, Ngdn, Prmt2, Cilk1, Epm2aip1, Sh2d4b, Pofut1, Mir1843b, B430010I23Rik, Ssx2ip, Capns1, Smu1,
Mmp23, Gm16907, Cpt1b, Srd5a1, Tlcd2, Rpl17, Irs2, Mllt3, Ccdc85b, Hyal1, Mrm2, Cited2, Mtss1, Fbxw5, Slc25a10, Ankle1, Snapc3, Zfp935, Calhm2, Ercc2, Hycc1, Osgep, Mgrn1, Ptprv, Ehbp1l1,
Msi2, Btbd6, LTO1, Mef2b, Cstf2t, Tspo, Afg3l2, Cyren, Gm20735, Rpl39, Rhbdl1, Ufm1, Ercc3, Mcm7, Sumo2, Trim7, Rsrc2, Rps8, Tcp1, Mea1, Plau, Paip2b, Gm5088, Cct6a, Eno3,
Hapstr1, Zfp790, Tbc1d15, Abhd18, Mcm5, Itpkb, Pcgf6, Cnksr3, Cmtr2, Opa3, Plscr3, Vipas39, Zwilch, Foxk2, Pum3, SIGLEC5, Tdg-ps2, Mdp1, Mir101c, Sh3bgrl3, Clasrp, Arhgdig, Necab3, Fermt3, Srxn1,
Ppil6, Ackr4, Rrbp1, 3110070M22Rik, Mre11a, 0610039K10Rik, Slc25a17, Tfam, Tmco6, Pld3, Prr18, Gss, Dlgap5, Nxt1, Snrpd3, Twf1, Mgat4b, Elp5, Tmem185b, Exoc1, Hdac8, AI597479, Ide, Gypc, Znhit2,
Msmb, Thrap3, Ldhal6b, Igfals, Dgkd, Zfp777, Ppp1r2, Psmb5, Prss53, Myo7a, Sh2d5, Flot1, Bcl7c, Pla2g6, Clstn3, Mrpl49, Erp27, Erlin2, Arhgef39, Ist1, Snhg16, Klhl26, Mtdh, Twf2, Ifitm1,
Zxda, Pan3, Phf13, Klrb1-ps1, AI848285, Zxdc, R3hdm4, Ppme1, Manf, Polr1g, Ppid, Mir25, Psmb6, Emg1, Snrnp200, Rpl13, Atp5pb, Zfp869, Nudt22, Sart3, Exoc6, Mir351, Snord58b, Gm10865, Patz1,
St3gal3, Afg3l1, Ap1m1, Snord91a, Galns, Apom, Arl4a, Lrrfip2, Iqcc, Snord87, Trappc12, Zfp866, H2ac18, Afg1l, Csnk2b, 4930444P10Rik, 1110059G10Rik, Mir106b, Ten1, Sapcd2, Zbtb8os, Atp5mf, Washc1, Prr7, Or2t26,
Maf1, Pdpk1, Nek4, Ufl1, Cyb5a, Irf1, Zfp553, Plekhb2, Tagln, Or55b3, Dazap1, Cops5, Pecam1, Rabggta, Acp1, Slc39a3, Brme1, Smg8, Camkk1, Mir302c, 2810454H06Rik, Tbce, Drosha, Mirlet7f-2, Smim41,
Zc3h4, Pdap1, Tceanc2, 1700019A02Rik, Babam2, Mir302d, Gngt2, Zfp949, Use1, Lsmem1, Ifitm2, Acad10, Lin37, Bin2, Bbip1, Commd7, Vps18, Fbxl8, Zfp809, Adcy6, Mastl, Ip6k2, Plxnc1, Serpinb9g, Galr3,
Cebpzos, Zfp839, Ap3m1, Irf2, Tnip2, Kcnrg, Rwdd3, Gtpbp3, Synj1, Otulin, Mirlet7i, Spib, D4Ertd617e, Zfp217, Oaz1-ps, Mir128-2, Ngrn, Cstf3, Tm4sf19, Nxf1, Ino80b, Uggt1, Arl5a, Smg5, Snord73b,
Sptan1, Cnpy2, Gng14, Sart1, C4a, Aifm1, Zc3h3, Chkb, Cebpz, Dppa5a, Kdelr2, Acat2, Supt6, Glmp, Ppt2, Parvg, Erlec1, Gm16982, Ppp1r18, Commd6, Rnf151, Klhl18, Gm9895, Tigd3, Ap1g2,
Mir223hg
